Organism: Homo sapiens
Source: DoRothEA, low-confidence levels D and E
Confidence scale: A (highest, curated) to E (lowest, predicted from motifs or co-expression)

Confidence E, negative mode of regulation (579):
EFNA3, RBM46, MRPS11, SET, GIT1, PTRH1, GAB4, FBXL6, ZNF540, TM9SF4, GAS2L2, PLXNA1, CRYBB1, TLX2, MATN2, CCDC62, MYOCD, ZNF687, BAHD1, RELT, POU4F1, PGR, RAX2, SPTBN1, MPL,
OCLM, CPT1B, TLCD1, EDDM3B, ELL3, GIGYF1, SH2B1, PIAS3, C6orf136, NLRP1, SFTPA1, ASPRV1, TMEM220, ZDHHC8, NAP1L4, CFAP46, NBEAL2, ARHGAP27, C2CD2L, NFKB2, ATP1A4, GPR61, GOLGA3, AIF1L, NLRX1,
USH1G, KCTD6, IDI1, AARS2, CDR2, CCDC127, OSBPL5, AQP7, LMNA, SHPRH, NOC2L, PLEKHG4B, FHIP1B, POLR2C, C19orf73, RAPGEF3, PRSS55, TSPAN18, DOHH, TBC1D10B, IFITM5, STK35, SYVN1, SAMD11, ANKDD1A,
PIGQ, RCE1, CLDND2, PLAGL2, MIF, EVI5L, THPO, KRT81, TEAD1, CDK6, SIGLEC9, CPT1A, HDAC10, CROCC, EIF3G, ZNF718, ATG16L2, GLB1L, PPP1R16B, OR52W1, SH2D5, ANKS6, PRRC2A, FBRSL1, PLD3,
GMEB2, NICOL1, KCNK4, ABHD16A, DCST1, SETD3, ZMIZ2, EPB41L2, UBQLNL, GM2A, LDLR, EEF1D, TNS2, RASSF5, CXCR4, TSGA10IP, LEFTY1, STAB1, CLCN7, GCNT1, ZCCHC3, DNTTIP1, RSPO4, IRGC, CYTH1,
SUN1, DUS3L, ZNF335, TRRAP, AMMECR1, ZNF474, KXD1, RCN2, TP73, CCDC120, RPP21, PRR14L, DOCK1, TESK2, KMT5C, STX17, WDTC1, OR10A3, LSP1, RIN3, HSD17B1, DST, RNF40, STAP2, PPT2-EGFL8,
TANGO2, ICE1, TENT4A, FGFRL1, UBA1, SNX15, RPS27L, CKLF, MRGBP, IL1B, FRMD1, PLEKHB2, CFAP65, SPRY4, INPP5E, MPDU1, CLK3, PCGF3, XPO5, IRAG1, SLC12A3, REXO1, ZBED4, KIAA1614, KCTD16,
FZD9, MACF1, RIGI, SMO, ARID3A, NAPRT, PPFIA4, GGA3, SLX9, SEMA4G, SUPT5H, CTPS2, CAPN15, ZAN, PLOD1, SIRPB2, LZTR1, ARMC5, KIF26A, ADAMTS14, LYG1, LRCH4, TULP1, MAEA, CNNM4,
CERS2, ANO4, IL17RC, ZNF558, ADTRP, ADAD1, TEX15, OTOP2, BBX, CARM1, FGFR1, SEPTIN4, MYH3, PAX5, SAP25, OR52B6, KRTAP3-2, AGPAT3, PLAAT2, CST11, PAX9, KRTAP7-1, TRIM25, SLC27A1, FZR1,
MADD, DNAH6, RBM14, KLHL36, TBC1D14, TBC1D24, TOGARAM2, SH3BP5L, IARS2, DBX1, FCSK, PPP2R2C, ARHGAP22, FBXL16, ACAD9, RBM10, SEPTIN3, KRTAP29-1, SYDE1, SLC8B1, FEM1A, SEC16A, GAK, CXorf66, FBRS,
UNC119B, SLC38A10, CCDC57, AAMP, SDHA, TMEM45B, CEP43, DHRS9, PDZD4, SLC25A34, HSBP1, POR, DIP2C, DRC1, FOXD2, DAPK3, DAND5, FUS, AQP3, MEFV, TNFRSF18, CD79A, SEC11C, TLNRD1, SATB2,
RASGEF1C, OR6Q1, CPNE9, STK38, URGCP, ARHGAP23, AP3D1, GTF2H4, CAPN10, ARHGEF2, TMEM63A, EGLN2, CCR6, ZNF121, ARHGEF26, RGN, THTPA, VRK2, SEC61A1, CEACAM19, ANKRD9, DMTN, PSPH, SALL2, ANKS1A,
ART5, SERINC4, APOBEC3G, MIB2, SLC4A2, PPP1R3C, TUBB3, NCKAP5L, SULT2B1, SPTB, CPSF2, STRN4, MXD4, SLC41A1, SATL1, TMEM94, CCL24, GPS2, POLRMT, SFTPA2, ADAMTSL4, CHERP, ANKRD52, ARID3B, NOP9,
ZBTB34, M1AP, ALG11, PNPLA6, KANSL3, CCDC157, RALGDS, NRXN2, SCD, ADGRA3, BRPF1, ERGIC1, MMAA, NHLRC1, DCSTAMP, ASB6, FBXO46, EGFL8, ACSL6, SPG11, ANKRD28, DTX2, RGS3, PHLDB1, USP22,
MIMS1, STYXL1, CKLF-CMTM1, AP3S1, IPO11, NAXD, KRTAP3-3, XAGE1B, CYBB, IRF3, SIGLEC7, NOL4L, SEMA3F, FBLIM1, SMAD6, ADCY2, PES1, ZMYND19, SANBR, CALCR, OR4K1, VAC14, ZBTB39, SGSM3, XAGE1A,
U2AF2, IL10RB, GRB14, ACAP3, RALGPS1, ABCA2, FCGRT, DOC2A, PDCD1LG2, OBSL1, SPDEF, PRSS3, NUP188, SPACA5, HSD17B3, RBAK, TRPV2, UNC5A, AKT2, DNMT3L, NOTO, DDB1, PRR22, CDH23, S100A4,
XRCC3, EXOSC5, SREBF1, KIF17, MOB3C, RTN4, VPS37B, RPL36, CDT1, ZNF76, FCRL3, CRTAM, MYLK, KLC2, SOCS7, ZBTB5, TOR2A, CELA3B, MT1E, TAOK2, SEL1L3, STK38L, SLC25A29, STUB1, OR1M1,
TUBA8, CDHR2, RAB40B, ATP2B2, UTP14C, WDR97, MNT, TMEM201, SSPOP, CIT, ENTPD2, DNMT1, PPDPFL, TENM3, CLIC1, UBE2O, MAFG, FBN3, DGCR8, HMCES, ALOX15B, PNPLA2, PPP2R2D, ITGA11, STK11,
PHACTR3, GPR108, CDKN1A, MAST2, ATAD2B, VPS13A, ATP8B1, SLC9A3, TAOK3, UBXN6, STON1-GTF2A1L, DUSP18, MTA2, SRRM5, SFXN3, TAP1, FOXK1, DLG4, STARD3, POLDIP3, GIPR, CPSF7, PXT1, ARAP1, TRIM11,
LIMK1, CEP128, METRNL, RRP7A, PIRT, FAM149A, CD151, BOLA2B, NPDC1, ZNF316, TPM3, SLC61A1, FRMD3, AMOTL2, PAK3, DTX4, SNRNP70, TRIM56, MYO15A, MYO1F, SAT2, GDPD5, LRRC75A, MED9, SMAP2,
QSOX2, DDA1, SGSM2, FPR2, ADAP1, TNFRSF10D, AKAP13, SCARB1, BHLHE23, DNASE1L1, PHACTR1, IRF4, MAN2A2, GBA2, LIN37, E2F6, MYH9, GZMM, C1QL1, NTMT1, PRKCZ, CLDN9, ZNF264, SLC6A13, NLRP10,
LHX6, PGGHG, CEP112, TOX2, UPK2, FKRP, ENOX2, BCAR1, SPATA6L, ADGRB2, SLC22A11, KIF1A, PROCA1, TMEM114, BRF1, TRPM8, CKAP4, IRGQ, MARK2, EFHD2, ADAMTSL5, IL18R1, HECTD4, TCAP, NAV1,
ERCC2, R3HCC1L, ARL6IP4, TMEM9, RPL27A, GRK6, TJP3, CST8, EP400, TARBP2, CDIP1, HGS, ANKRD53, LAIR1, TAAR2, SRSF6, NPB, KDM4B, PRKD2, CBFA2T2, MAP2K3, HCRTR1, LRRFIP1, PSD4, PCNX3,
CDAN1, TRPT1, NXNL1, USPL1

Transcription factor: HIC2 (HIC ZBTB transcriptional repressor 2)
